GO term: vesicle fusion to plasma membrane
Species: Sus scrofa
Database: Gene Ontology annotations
Description: Fusion of the membrane of a vesicle with the plasma membrane, thereby releasing its contents into the extracellular space.
Identifier: GO:0099500
Parent terms: is a vesicle fusion; is a exocytic process
Child terms with annotated genes: synaptic vesicle fusion to presynaptic active zone membrane (6)
Aspect: biological process
Evidence codes: IEA electronic annotation

Genes annotated directly (3):
- MYH9 (myosin heavy chain 9): involved in, IEA
- NKD2 (NKD inhibitor of WNT signaling pathway 2): involved in, IEA
- STX11 (syntaxin 11): involved in, IEA

Further genes annotated to more specific terms (5):
PRRT2, SNAP23, SNAP25, SNAP29, STX2
